Gene set: Cerebral palsy ataxic
Species: Homo sapiens
Database: Enrichr library Rare Diseases GeneRIF ARCHS4 Predictions
Set type: genes associated with a disease
Resource: https://www.ncbi.nlm.nih.gov/gene/about-generif

Genes (200):
ABCA2, ABCA3, ABR, ACAP3, ADAM11, ADGRB2, ADGRL1, AGAP2, ALDOC, APP, ARF3, ARHGAP26, ARHGAP35, ARHGEF11, ARHGEF25, ASPNAT, ATN1, ATP1A1, ATP1A3, ATP2A2, ATP2B2, ATP2B3, ATXN7L3, BCL2L2, BLTP2,
BRSK1, BSN, CA8, CADM3, CALM3, CAMK2A, CAMK2B, CAMKK2, CAMTA2, CBLN3, CDC42BPB, CEND1, CEP170B, CHN1, CHRM1, CIC, CLSTN3, CNTNAP1, CPLX1, CPLX2, CRTC1, DAB2IP, DIRAS2, DLG4, DNAJB2,
DNAJC5, DNM1, DYNC1H1, DYNLL2, EEF1A2, EPB41L1, FAIM2, FAM163B, FAM168A, FBXL16, FBXO41, GABBR1, GABRA1, GABRD, GABRG2, GAS7, GNAO1, GNG13, GRIN1, GRIN2C, GRINA, HAPLN4, HCN2, HECTD4, HPCAL4,
HTT, IDS, INPP5A, INPPL1, INTS1, IQSEC1, IQSEC2, KCNA2, KCNC1, KCNH3, KCNJ9, KCNS1, KCNT1, KCTD2, KIAA0513, KIF1A, KIF5A, KLC2, LGI3, LMTK2, LMTK3, LYNX1, MADD, MAP1A, MAP3K10,
MAPK8IP2, MAPK8IP3, MAPRE3, MARK2, MEGF8, MINK1, MPRIP, MTCL2, MTSS2, MTURN, NACC2, NCDN, NCOR2, NCS1, NDRG2, NDRG4, NGEF, NPTX1, NPTXR, NRGN, NRXN2, NUMA1, PACSIN1, PCNX3, PCP2,
PDZD4, PHYHIP, PI4KA, PIP5K1C, PITPNM3, PKD1, PLXNB2, PNMA8B, PPFIA3, PPFIA4, PPP1R9B, PPP2R2C, PPP3R1, PRKAR1B, PRKCG, PRKCZ, PRR12, PRRC2A, PRRC2B, PSD, PVALB, RAB11FIP4, RAB3A, RAP1GAP, RASGRF1,
RIMS3, RP5-1187M17.10, RPH3A, SBF1, SCAMP5, SEC16A, SEPTIN5, SIRPA, SKI, SLC12A5, SLC17A7, SLC25A23, SLC6A17, SLC6A7, SLC8A2, SNAP25, SNCB, SNPH, SPTAN1, SPTBN1, SPTBN4, SREBF2, SRRM2, STX1B, STXBP1,
SUPT6H, SV2B, SYN1, SYN2, SYNGR1, SYP, SYT7, TAOK2, TBC1D9B, TEF, THRA, TMEM151B, TMEM63B, TOLLIP, TOM1L2, TPPP, TUBB4A, UNC5A, UPF1, WNK1, YWHAG, YWHAH, ZC3H7B, ZER1, ZSWIM8
